epsin
Homo sapiens, Harmonizome dataset GeneRIF Biological Term Annotations

Set type: biological term
Association: gene-biological term associations from literature-supported statements describing functions of genes
Measurement: association by literature curation

Genes (8):
- RALBP1 (ralA binding protein 1)
- CFTR (CF transmembrane conductance regulator)
- CLINT1 (clathrin interactor 1)
- VTI1B (vesicle transport through interaction with t-SNAREs 1B)
- HIP1R (huntingtin interacting protein 1 related)
- EPN1 (epsin 1)
- HSPA8 (heat shock protein family A (Hsp70) member 8)
- HIP1 (huntingtin interacting protein 1)
